Disease: complex cortical dysplasia with other brain malformations 7
Species: Drosophila melanogaster
Database: Alliance of Genome Resources disease annotations
Description: A complex cortical dysplasia with other brain malformations that is characterized by abnormalities in coritcal brain development that has material basis in autosomal dominant inheritance of heterozygous mutation in the tubulin beta 2B class IIb (TUBB2B) gene on chromosome 6p25.
Identifier: DOID:0090132
Synonyms: CDCBM7; PMGYSA; polymicrogyria due to TUBB2B mutation; polymicrogyria, symmetric or asymmetric; TUBB2B-RELATED CORTICAL MALFORMATION
Parent terms: is a autosomal dominant disease; is a complex cortical dysplasia with other brain malformations
Evidence codes: IEA electronic annotation

Associated genes (6):
- alphaTub84B (alpha-Tubulin at 84B): implicated via orthology, IEA based on Tuba8 (Mmu)
- alphaTub84D (alpha-Tubulin at 84D): implicated via orthology, IEA based on Tuba8 (Mmu)
- betaTub56D (beta-Tubulin at 56D): implicated via orthology, IEA based on TUB2 (Sce), TUBB2B (Hsa), Tubb2b (Mmu)
- betaTub60D (beta-Tubulin at 60D): implicated via orthology, IEA based on TUB2 (Sce)
- betaTub85D (beta-Tubulin at 85D): implicated via orthology, IEA based on TUB2 (Sce), TUBB2B (Hsa), Tubb2b (Mmu)
- betaTub97EF (beta-Tubulin at 97EF): implicated via orthology, IEA based on TUB2 (Sce)
